septal olfactory organ
Mus musculus, Alliance of Genome Resources curated wild-type expression

Identifier: EMAPA:35764
Parent terms: part of nasal septum
Child terms with annotated genes: Grueneberg ganglion (16); septal organ of Masera (5)
Aspect: anatomical structure

Genes expressed here (12):
- Casp3 (caspase 3): (TS28, immunohistochemistry) PMID:23688909
- Omp (olfactory marker protein): (TS27, knock-in reporter) PMID:18214836; (TS28, knock-in reporter) PMID:29427775; 3 more
- Or10ac1 (olfactory receptor family 10 subfamily AC member 1): (TS27, RNA in situ) PMID:18214836; (TS28, RNA in situ) PMID:18214836
- Or10k2 (olfactory receptor family 10 subfamily K member 2): (TS27, RNA in situ) PMID:18214836; (TS28, RNA in situ) PMID:18214836
- Or11m3 (olfactory receptor family 11 subfamily M member 3): (TS27, RNA in situ) PMID:18214836; (TS28, RNA in situ) PMID:18214836
- Or2b4 (olfactory receptor family 2 subfamily B member 4): (TS28, knock-in reporter) PMID:23688909; (TS27, RNA in situ) PMID:18214836; 2 more
- Or2c1 (olfactory receptor family 2 subfamily C member 1): (TS27, RNA in situ) PMID:18214836; (TS28, RNA in situ) PMID:18214836
- Or4c3 (olfactory receptor family 4 subfamily C member 3): (TS28, RNA in situ) PMID:18214836; (TS27, RNA in situ) PMID:18214836
- Or4c3d (olfactory receptor family 4 subfamily C member 3D): (TS28, RNA in situ) PMID:18214836; (TS27, RNA in situ) PMID:18214836
- Or4e2 (olfactory receptor family 4 subfamily E member 2): (TS28, RNA in situ) PMID:18214836; (TS27, RNA in situ) PMID:18214836
- Or8s8 (olfactory receptor family 8 subfamily S member 8): (TS27, RNA in situ) PMID:18214836; (TS28, RNA in situ) PMID:18214836
- Ric8b (RIC8 guanine nucleotide exchange factor B): (TS28, knock-in reporter) PMID:32392211

Further genes annotated to more specific terms (17):
Dmrta2, Emx1, Gnai1, Gucy2g, Nrp2, Or10a4, Slc24a1, Slc8a1, Slc8a2, Slc8a3, Taar2, Taar4, Taar5, Taar6, Taar7a, Taar7d, Vmn2r1
